Organism: Mus musculus
Source: miEAA, miRTarBase mature

microRNAs (1):
mmu-miR-7b-5p

microRNA set: Mterfd2
